HUH7
Homo sapiens, Enrichr library ARCHS4 Cell-lines

Set type: genes most highly and specifically expressed in a cell line or tissue across uniformly processed public RNA-seq samples
Resource: http://amp.pharm.mssm.edu/archs4

Genes (2395):
MSRB1 CD200R1L EEF1A1P14 KRT18P43 IL1RAP ADD3 AKR1D1 TM6SF2 SLC29A2 H2AC4 ELL2 OCA2 RPL14P3 SLC2A14 VENTXP5 ENAM PRDX1P1 SMIM19 SOX6 MRPS35 RPL5P12 HSPA8P5 RPL7P27 TPTE PAICSP2
ATP2B2 AMACR KRT18P1 TEX15 CSRP2 ARHGAP12 VILL MGST1 KIF12 GRIA3 SLC47A1 UBD IDH1 RPSAP17 RAPGEF5 ADSL SNRPB RPL6P29 ODC1 SLC2A8 INTS6P1 CYP2C18 UGT1A11P HIC2 FKRP
SLC40A1 MEGF9 TBX4 DACT3 CRLS1 RPS3AP5 SMLR1 FEM1A RPS3AP23 FZD5 RPN1 CAMK1 OSBPL6 ETV5 EIF4BP9 DPP9 MTND5P30 KRT18P16 RPS3AP49 ZNF253 MARCHF3 H2AC19 ISCA1 ACVR2A CYP2J2
SLCO2B1 DHRS3 FAM47E-STBD1 C1QL3 IL31RA HSD17B10 PABPC1P4 TUBB2A HSD17B11 GPX7 KRT18P21 TMEM151A GGA1 RAB32 LGR5 HNRNPCP6 EEF1A1P29 PLLP ATL3 HSPD1P9 ZNF75A MMACHC NOCT NAALAD2 GAPDHP70
TNPO1P3 SERPINA5 MCM2 ZNRD2 TMEM150B EPB41L4B TOX3 VDAC1P5 NES KCNMB4 SNX4 GLYCTK CENPN FNTAP1 RPS3AP14 OR52E6 ME1 ASGR2 IPO7P2 UGT2A3 C4BPA RPL10L GYG2 MRE11P1 ANAPC4
NKX6-3 EEF1A1P36 SLC2A2 CCNB3 ACTG1P4 AMD1P2 CIDEC GPRC5C XRN2 KRT8P13 EFNA2 HSD17B3 RNASE4 NME1 PDCD6IPP1 TGIF1P1 SS18L2 FRK NPM1P46 EEF1A1P28 GPR35 SERPINF2 PRKAA2 CAP1P2 VAMP5
H2BP1 DCUN1D4 CEP192 ANKDD1B PHETA2 GAPDHP1 HNF4G SLC29A4 KRT8P8 FTH1P12 RPLP0P7 NR1I2 DGAT2 ZIC1 PROX1 FBLN5 SPP1 RPSAP46 ENAH TAT LVRN KRT8P43 PLPP3 EIF2S2P4 SULT2A1
RPL18P13 SPTBN2 GLRB TPST1 SNX5P1 THSD7A CD7 SUMO1P3 ADAMTS12 PLD1 TRIM15 CLCN5 DACT2 TAPT1 SLC44A3 KCNT2 DSTNP4 ABCC6P1 SLC22A3 RPSAP36 ADAM28 MECOM TNFRSF21 RPS26 SARDH
PES1P1 SINHCAFP2 PHLDB2 NUAK2 SLC22A10 PDLIM3 IHH ZNF714 TPI1P3 HLF MAOA KRT18P34 SLC7A9 RPS4XP9 NTS SLC26A1 HNRNPA1P47 MVK ARL5B PEPD BAIAP2L1 TRIM40 HKDC1 BACH1 HSPB9
ADRM1 PSMD14 FDPSP1 MRPS21P1 CLEC2L CDKN2B CNTNAP4 GAPDHP72 H3C10 RPL35P3 DAB2 MYL12BP2 CCN2 FTLP3 KCNJ3 ITGAL MIX23 ZNF516 ZFR2 ZNF479 DDX3P3 ANKRD18CP FREM1 GJB7 EIF3LP1
ETV4 LCORL KRT8P23 PLA2G12B LGI2 KRT18P25 GAPDHP29 SH3RF2 LGR6 ALDH3A2 ZNF638 VIL1 NDUFB9P2 DYNLT5 RAB1B UBBP5 GALC AQP10 MYRF CXCL1 SLITRK1 PAQR9 SYS1-DBNDD2 EEF1A1P17 STXBP6
F2RL2 EDNRB EMID1 RC3H1 PCDHGA1 CDH23 NEDD8-MDP1 LRRC61 SYT1 SLC33A1 MAGEB2 RPS3AP12 GAPDHP63 SNTB1 AS3MT NDUFA5P11 OIT3 CGN SLC25A5P6 NHSL1 SBDSP1 NDUFS7 GSTM1 LRP3 KRT18P68
UBE2Q2 ALG1L15P GAMT EIF5AL1 SLC16A10 SERPINA6 HEATR5A LUM WWC1 CLRN3 GCNT3 PTAR1 EBP BEND7 SLC24A4 NPNT BCL2L1 MARCKS TMEM144 CLCN4 OR52N2 SCGN YBX1P2 KCNJ16 TMC5
PROSER2 RPL5P20 RAB43 BRMS1 RPS6KB2 NXPH2 CDC42P2 RPSAP11 CORO1B CEACAM16 AGTR1 NPPB EFCAB12 AHSG MUC15 SLC39A14 ISX H2AC16 GDF5-AS1 RPL36A-HNRNPH2 MMADHC USF3 VN1R48P FCGRT OSBPL10
RPSAP19 AK3P2 QPRT GDA KRT17P8 THOC5 LIPC SMARCE1P2 TAS2R2 CCNL1 SLC20A2 ACTBP11 DCAF10 EIF4A1P10 CDK4 RAB3B ARPC4 KRT8P22 ZNF93 ACP5 FLRT3 NREP PLCH1 ATP8B2 HDAC9
DCAF12L2 B4GAT1 RPL23AP68 SLC7A2 TGIF1 KPNA7 DTNA IGSF1 CIP2A KRT8P36 FKBP11 C3 PITPNM1 NCF2 RPSAP75 NFATC3 EEF1A1P22 KLRC2 GABRG1 URAD SLA2 NPW BHLHA15 MARCKSL1P2 NR2F6
HMGN1P6 RPS2P39 STXBP4 HNRNPKP2 OPN3 PPP4R1 ATP2B1 LDLRAD2 HSPB8 TACC1 FIGN KRT18P65 GNE SLC41A2 PPIAP24 NEDD4L AGT CASP4 PCDHB2 GSDMD MBL2 MAF H2BC12 PPP1R14BP2 SAMD13
GEMIN6 CCR5 IGF2BP1 RBPMS NPM1P39 CTC1 PLA2G7 PGPEP1 IL9 ACTG1P15 RABGGTB RPS6P22 HSPD1P7 RPS4XP6 CHCHD2P7 SLC1A6 ACY3 CCL15 IMPA2 PTCD1 RPS2P35 EEF1A1P27 EEF1A1P9 RPL31P63 OPTN
EEF1A1P31 UNC13C CNN2 PLEKHA5 FRRS1 PPP1R9A FRY ITGAV ARHGAP5 RPL4P2 ARGFX C5 RPS4XP8 RPL7P26 MVD FZD4 FTH1P20 PON2 SMIM14 RPL5P3 RPS6KA3 EEF2K PLEKHJ1 CPM UCHL1
ZNF670 SP8 GCKR H3C2 COMMD6 GSTO3P LPAR4 MSI1 FGF19 AFF3 C12orf57 EEF1A1P13 ARMCX1 TST HHEX OOEP KCNH8 NIPSNAP1 SLC6A13 RPS26P54 OXT CLDN16 FANCD2P2 BLTP3A H2BC11
PDGFC HEG1 ATP5MC3 RPL9P28 PCBP4 APBB1 ARMC10P1 SLC25A18 ACVR1C GOT2P2 TUBAP4 MTUS1 WFDC10A PGAM4P1 SCHIP1 RBBP4P4 MRPL42 S100P TOM1 LY75-CD302 HMGN2P39 RAPGEF2 ALDH1A1 GIPC2 KRT8P32
KRT8P24 KRT8 TCIM EEF1A1P7 NRP1 F5 DAB1 MPPE1 TRPV3 CHCHD2P8 UGT1A13P ATG5 SKA1 KRT19P1 TUBAP1 RHOU EEF1A1P5 NCAPG TMEM176B CFL1P3 MT-TP A2M SLC25A20 COX6B1P4 NACA2
RPS3AP52 MATCAP2 GCDH ALDH2 DPPA2 PPP4R3C RPL21P9 CTSF KRT18P66 HNRNPA1P65 SLC38A3 CD24 ID1 ARSL KIN NAA11 TJP3 RPSAP43 NDUFAF3 ARHGAP42 DMGDH PCSK9 RPSAP4 IMP3 PHB1P4
MX2 TNFRSF11B KRT18P58 RPL15P18 TENT5A FTH1P8 CNN2P1 RPL19P21 SYTL5 RPS2P48 SIRPB1 TUBB4BP3 H2AC13 EPHA2 TRIM24 XYLB BNIP3P17 CDK19 APOC3 RPL21P104 TMEM82 AP4S1 CBX3P1 RPS10P14 RPL7AP6
CHCHD2P9 KRT8P17 FAM219A PRXL2A SLC5A11 PPFIBP2 DCHS2 RND1 ANKEF1 H1-2 LMBRD1 NFKBIZ HNRNPA1P18 SLC25A38 CD8B ZNF587B FTH1P23 FNDC3B ZCCHC7 PPP2R1B PPP1CA PROS2P KLC2 TMEM98 RPL10AP3
APOA4 RPL3P8 PPIAP31 CTNNB1 DDX49 SLC43A1 H2AC3P PHB1P11 GCNT2 KRT18P26 NPM1P35 ZNF354B LAD1 CHKA RPS10P28 L3MBTL4 BORCS7-ASMT NR5A2 ARHGAP25 SERPINA2 CHRM3 KRT8P9 GINS4 FABP5P10 LRRC63
IFNL1 MXD3 KRT18P2 AKR1B10P1 EIF4A1P9 ADGRG7 H3C13 TRL-AAG2-3 KRT18P64 HSPD1P6 RND3 SLC5A9 ARID3B ADPRHL1 APOC2 MICC EIF4BP8 SMPX CPNE1 CLEC10A KRT18P29 RPSAP13 SETSIP APOA2 ZNF718
TMEM220 HSPA8P4 HPX CACFD1 DPP3P2 ALAS1 SCFD1 AKR1C4 MICAL2 PIK3C2G TBC1D25 MYL9 KDELR2 DUSP9 DBI UMPS ADGRL2 BRINP2 NDUFV1 CHST13 RPS6P21 TM2D2 H2AC17 SHANK2 HSP90AB3P
SOX5 MED8 SLC4A1APP1 CPA6 KIAA1217 DPYD TSPAN18 BDH2P1 DENND5B H4C2 ZCCHC3 DNAJB9 FTH1P16 PRMT7 KRT8P34 RHBDD3 SERTM2 UGDH B4GALT4 ZEB2P1 OAZ3 ABCB6 AADAC ENPP2 KIAA0586
ST3GAL2 F7 MT1HL1 FGG COA5 CLDN1 ONECUT2 PHACTR2 TPRG1 HINT3 EPHX2 GLTPD2 GSTA7P ABCD3 HMGN2P19 RPSAP6 RAMP2 PHYHIPL CD6 SMYD2 FBXL4 SLC17A2 TBC1D12 RPS4XP1 F2
PKMP1 ALDH8A1 ST3GAL6 RPS2P2 KRT8P11 EHD4 RASSF4 RNF5P1 KRT18P61 MYH4 RPS2P52 SP5 TMEM86B MDFIC USE1 GLULP3 ZNF460 MSMO1 OTOGL ANO5 TUBA4B SLC7A7 NOP14 RPL13P2 KRT18P40
AMOTL2 F10 SMARCB1 PCDHB3 CREB3 XRCC6P1 MEX3D AMBP RPL21P8 FAM151A UPB1 BMP2 GRK2 RELN TMEM140 PGDP1 RPSAP33 KRT8P42 RPF2P1 RPL18AP14 FAM222A INPP5A GATA4 EAF1 LRP1B
RAB34 RELB RPL17P43 ZNF257 PIEZO2 TUBBP6 SEMA3A ZNF542P PLIN2 RANGAP1 ARG1 RPH3AL TPI1P1 UTRN SQSTM1 DLC1 SLC17A1 ETFA GADD45B GCA THRB TIMM10 TNFRSF10D AGMAT PARD6B
DPH3 PCDH17 ADH5P2 GATM OXNAD1 NINJ2 CIMIP2A TTC39C TJP2 ANXA9 NAP1L1P1 MTMR14 PHF24 UBE2MP1 MAPK6 NXT1 SNHG33 MRPL11 EEF1A1P25 CARD18 PKP2 COL1A2 MMP14 HPS3 FAM47A
H2BC10 CDH19 SGK2 GULP1 FTH1P10 EXOC6B PLCXD1 CACYBPP2 STT3B ZNF500 FAM107B STBD1 LGALS2 KRT18P42 EIF4A1P2 EIF2S2P5 DOK4 RBM4B PXDC1 SLC2A3P1 GAK RBM3 MT1M DPP4 SOAT2
GOLT1A QRSL1P1 INMT HNRNPA1P50 GOLGA8R XBP1 KRT8P48 FBXW7 PAPSS2 CCDC152 PDE3A KIFC3 RPSAP39 PSAT1P4 TFF2 GPRC6A MMP23B KLHL34 F11 GAPDHP71 RPL4P1 CARD10 SLC25A5P5 MIX23P2 ENPEP
ITPKA NPR2 TPT1P12 RPSAP8 TTC33 LHX8 IRAG2 ZFPM1 CPB2 SPTSSB DENND4A NGEF ID3 GAL3ST1 HMGB1P38 NANOGP6 KRT18P12 DDX19A CTNND2 PHYH PKMP2 CGNL1 ZNF587 CX3CL1 PAK5
LSM3P5 EEF1A1P1 NDUFS5P2 VTN CSRNP1 SLC25A5P3 PRPF19 HNRNPA1P64 CSRNP3 VCP EIF1P1 ADAMTS20 UQCRFS1P2 SPINK1 VWCE NR6A1 PLAAT3 FILIP1L SLFN12 SEPHS1P4 PIPSL MYO7A CPNE8 TRIM64EP RPL10AP2
THNSL2 DIPK1B HMGCS1 HGD PKIB SDC2 FLCN CITED2 ARHGEF10L RPSAP29 SERPINB1 B3GALNT1 ZNF69 SLC19A3 HABP2 H3P4 PPIAP26 UBE2SP2 IQGAP2 ABCC2 SOWAHB H4C16 KLB GCH1 H4C3
LRIG3 ZCCHC4 FOLH1B CXCL6 SLC16A7 ISG20 GPR37 KIF1C SH3TC1 CSPP1 GCNT1P3 EIF1AXP1 TAB3 ABCG2 PSAT1P1 APOA1 EIF4E2P2 BCAT1 AGXT2 NUFIP1P1 KRT8P1 KRT18P32 OR5AK4P KRT8P47 TRPV4
ZNF90 H2BP6 RPL12P19 PPP2CB SLCO1B3 PHF5A FGB ACOX3 FRS2 HNRNPA1P55 PARM1 SSTR2 ASL PEBP1P2 SOX5P1 KRT8P37 SNCAIP SIRPA ECT2 HPGD IPCEF1 CLIP2 ZFAND2A ANKS4B ATAD3B
FAT4 GJA1 GPC6 BANF1P3 HNF1B SFXN5 KNG1 WDR31 GAS2 SNX22 ANXA3 KIF18A CD300LF LAPTM4BP1 SETBP1 SBF1 GPX1P1 GGT1 EIF4A1P5 MID1IP1 CCT6P4 BICC1 EEF1A1P19 MALL EPS8L3
H3C14 HSPD1P2 DUSP6 KRT8P31 LRRTM4 MTND4P20 H4C5 CMTM7 RNF2P1 BTG1 CAPZA3 SLC4A8 ARPP21 RCAN3 HSPA8P18 ARHGEF28 DTX4 HMGA2 MTRNR2L3 ST13P15 MPZL2 FAM13A HSPA8P16 UNC93A RALYL
VPS54 PACS1 RPL12P17 ZBTB5 EIF6 ZNF300P1 KRT18P27 TUBB8P9 GCLM RPL31P1 SLC22A9 BNIP3P1 RPL7P32 DLEC1 BBOX1 MYL6P2 CBX3P6 PCSK6 XRCC6P3 KRT8P10 FGA HPN BACH2 POP7 DNAJC22
ATP5MGP3 TGFBR2 BAGE2 TMPRSS6 HTT AHCY GMFB RPL7L1 ZNF141 RPL18AP3 RPL13P HACL1 LIN7C NPM1P42 CYP27A1 NT5E DNAJA1P3 REEP6 SLC45A4 KALRN YIF1A RPL7P13 CDX2 MAPK9 LGMNP1
DGKK CNN3 SINHCAFP3 GPER1 ALOX12P2 SLC51B TAFA4 PTP4A1P7 IRAK2 POLD2P1 DPP3 PHB1P8 CMTM6 DERA MSRB2 RAP1GAP BIN1 ERLN CDC34 UQCRFS1P1 H4C1 KRT8P6 BAG4 BCL9P1 SH3RF1
ABCB4 KLKB1 ZNF546 FOXJ1 PLXNB1 EEF1B2P6 TIMM17B NECTIN3 RPL5P15 CDH2 RNF133 RPL10P5 CLTRN CA2 NLRP1 NR2C2AP BABAM1 RARS2 NEU1 TADA3 UBE2SP1 IDH2 ANKRD1 ABCD1 H2AC11
H3C11 SERPINA4 SETD7 HS3ST2 KRT18P14 BCL2L13 ATP5F1EP2 RPS5P3 CLDN22 FURIN SKP2 RPS18P12 HNRNPCL4 ADI1 FAM50B ATF2 ZNF660 NRSN1 TMEM141 GLUD2 GAPDHP25 RPS4XP13 NPM1P25 MOGAT3 GTSF1
SCAND3 DDX39A WASL HNRNPA1P15 PSAT1 NAT8 ARGFXP1 ATP7B RPL19P14 TNIK KRT18P51 DCDC2 KRT18P22 HSPD1P1 KRT18P63 GPR158 POLR3GP1 COL5A2 SLC7A10 OXER1 DDB1 AMT ONECUT1 ZPR1P1 TBX2
PARP8 ABCC6P2 PEX26 CNTLN LRPAP1 CFAP47 PELI1 KRT18P3 RPL23P10 HCN4 TRMT44 TSPAN8 FTLP5 PC IQSEC1 SLC17A3 NEU4 SEC13 ZBTB46 C6 CHST9 FOXP2 HYDIN2 RPS18P13 RPL12P8
EPS8 RPL7P20 FMO1 ZBED11 RELL1 SLC25A5P7 PKDCC FTSJ1 TTC38 RPL5P27 IL18 MTCO1P24 TM4SF1 ZG16 H3C6 HECTD1 HNRNPA1P9 METTL24 GATA6 NCOA2 TRIM71 LPA STRN3 MEST ZC3HAV1L
ARSB ICAM1 IFNB1 ABCB5 SPATA2L FABP3 GINS1 ACAA1 RPL31P11 SH2D4A RPS3AP33 SLC12A8 AFF2 AOC1 RBP2 CCL16 KRT18P28 TUBAP2 NPM1P6 FAM20A TM4SF5 FRAT2 PHETA1 ANXA4 C8A
CNN2P12 MGAM2 GLYATL1 SLCO1B1 POLR3A CYP39A1 NAP1L4P3 RPL12P35 PKP4P1 TMEM97 GABRB1 EEF1A1P10 FTL TGFBI ADH1A RPSAP45 SCARA3 SHC2 CEBPG PPP6R2 KRT18P8 EIF4BP3 ABCD2 GZMK HSP90AA4P
KIF21A PDLIM1P1 MTCO1P47 IGF2 ZNF774 MBOAT4 HNRNPA1P13 ADGRA3 ZNF625 TYRO3 SLC17A5 CCDC134 HSPA9P1 EEF1A1P24 WDR72 EEF1A1P4 ID4 CCDC68 RBM14-RBM4 MANF ANKS1B TOMM22 NDRG3 POU6F2 PWWP3B
KRT18P20 TOMM5 NUBPL CDK14 ACTBP14 HJV AK4 FDPSP4 SLC35D2 CFH RAB3IP CDK2AP2 RPS18P6 FNDC3A MYO18B RGN RPL5P14 ZNF787 LSM3 AK4P3 TNFRSF19 OR52E5 ERBB3 EPHA5 PAWR
MAB21L2 TRAPPC2L DCDC1 RPL13AP3 KRT8P49 FAM135A ADGRG6 LRP5 SMO TAF6L QRSL1 MCC RAD9A TRIM67 HMGCS2 ADH6 HSPD1P5 MUSK APOE ZNF71 ATP5F1AP3 GJB1 SEMA3D EGLN1 MTCO1P42
CALM2P2 UCN3 PLCG2 MAP2K1P1 USP46 TMCC3 MGAM CRB2 RPL12P42 GALNT13 AKR1C2 NAT8B DUSP3 POLN BAAT GGTLC5P ZNF608 SMG5 HSP90AB2P KRT18P7 RPSAP69 GSTA1 ANO3 EXOC5P1 PCOLCE2
CXADR UTS2R FBXL21P LRRC9 SUMO2P6 TMEM176A SRSF12 DDC CEACAM1 AACS SLC39A5 GAPDHP2 SPATS2L H3C1 FGL1 ADGRV1 CALD1 UBA52P3 RPS4XP3 PSPH ATF4P4 SLC25A33 NID2 CAMK2D GRPEL2P2
SLC13A5 HNRNPKP4 DHCR24 GPX2 FDPS H2BC18 RPSAP32 NLE1 PLEKHG1 ZNF124 LRG1 HNRNPA1P42 FES FMOD VEGFD PIK3AP1 DDX25 HCAR3 N4BP2 ELK2AP EIF2S2P2 SH3BGRL2 VN1R51P RPSAP10 HSPA8P7
KRT8P5 DTD2 PRMT1 ELK2BP SMIM20 KLF12 PHLPP2 FLNC SYNM EEF1A1P20 RPS3AP25 CRYZ SPECC1L NPM1P18 FGFR4 ANKRD13D MTCO1P22 GBA3 CAMK2N1 SYNJ2 XRCC6P4 AKR1B10 ZNF563 DDX18P6 ASB9
SNAP25 NPM1P27 BMS1P8 RPSAP3 CD3D PRELID3BP1 APOC4-APOC2 HNRNPA1P22 PPP1R2P10 KAT14 LYZ CYB5A H4C8 KRT18P4 HNRNPA1P58 CCNC GPS2P1 H2BC27P HNMT SCN9A ESRRAP1 UBE2NL COX20P1 TPM2 H3C3
CCT7P1 KRT18P39 DNAJC13 EIF4A2P1 CCDC162P H2BC6 GLUD1 SPX CCDC141 ZFAND5 BID PPP1R1A GGCX SLC17A8 OSBPL9P2 EEF1A1P38 PLCE1 CASK ZNF284 TTN PPP1R2P4 MEGF10 KRT8P20 SMARCA1 SERP2
TMEM150A ITIH1 AFP NR1H3 TUBB3P1 CPN2 ANPEP ZNF506 KRT8P41 PEG10 PDE3B HAAO WDR74 NKIRAS1 MRPL21 ACMSD AFM AP1M2 CCR3 PSMC4 ZNF518A AJUBA CEP78 GAPDHP65 CASP1P2
MTND6P9 WDR45 MTFR1 RNF157 KRT18P15 PVR APOH KRT18P11 GLDC H2BC13 TRAF6P1 PGAM1P12 PDSS2 KRT222 ACTG1P12 FOCAD CHCHD2P6 CEMIP2 PSD3 EMC8 KRT18P13 APOM GAPDHP58 TMEM134 ERP27
TFEC ADGRD1 CCDC117 BRDT FBLIM1 CLGN RPL36P2 SALL1 RPL12P13 TMEM117 CYP51A1P2 PSMD8P1 AGPS RPL5P5 HMGB1P11 LIN28B NPM1P9 GREB1 TMEM107 EEF1A1P32 AQP4 RPL32P14 POPDC1 CFI H2BC12L
SORBS1 MTCO1P53 USP18 VHL RPL13AP6 CFHR2 UBE2V1P12 TF ITIH2 KRT8P44 PLPPR1 OTC GTF2IRD2 ZSCAN5A ANK2 SUSD1 FST CASP10 AGR2 EEF1A1P15 CPN1 NUAK1 RCE1 RFFL RNF170
CCT5P2 RAB8B RPSAP61 RPSAP49 SLC25A5P2 CYP4F10P PLEKHG6 CATSPERT TES TRIM31 PDZK1 RPS4XP2 TGFB2 CLDN2 FOXA3 HSDL2 PCDHB8 KRT8P45 PLXNC1 DCAF4L2 INHBE HSPA8P8 SLC30A10 MVB12B ZNF844
RPL7P7 RAB1C MYL6P5 GAPDHP38 PDE9A SLC38A11 RPSAP44 RPL9P18 SLC35D1 EIF4BP7 DNAH6 CALM2P1 CDIP1 CEP76 TTR ACSS3 IL17RB GPKOW SOBP FNIP2 A1CF ALYREF GUCD1 SMOX ATP5PBP3
MMP16 TUBB2B SERPIND1 LMCD1 LRRC28 H2BC17 SDC4 ARID3A RDH5 TMT1B TDRP SYCP3 STARD10 LIFR PNMA3 PAH MYCN RNF148 OSTCP5 LY75 COPE FEN1P1 ANO4 ENTPD5 RNF126
ADD1 TUBBP2 SLC6A19 SPOCK2 MATN3 MAN1A1 SLCO1A2 ARHGEF18 CLP1 BLCAP TRIM6-TRIM34 ASNSP1 PHKBP1 RHPN2 CLDN6 SUN3 MERTK PLAAT5 ETNK1 RPL13P6 PLA1A H3C12 PA2G4P4 KRT18 RPL5P9
ASF1A NOP56 RASL11A MCM8 PTGDR2 UGT2B4 HSPA2 SGCE IL32 METTL15P1 AIP PLBD1 PDE4D NACA4P TCEA3 SMAD6 RBM47 HS6ST2 NPM1P21 PCDHB5 ID2 RASL12 PROC ECHDC3 RAF1
NDUFC2-KCTD14 KCNH7 PGLYRP2 PON3 PRDX3 H1-1 LEFTY1 PROS1 PSPC1 KANK4 NAT2 NCALD CLU AVPR1A GCNT4 LSM1 PPM1L ABCA1 ELOVL2 MAGIX CNNM1 NINL SBF1P1 ARFGEF3 H2AZP1
STK25P1 USH1C ANGPTL3 FABP1 AHCYP4 ATP5F1AP2 SCDP1 ORM1 PID1 CFHR5 ZNF723 RPSAP2 VCAN HAL GRB14 F13B MELK GAPDHP41 COXFA4 ALX1 GREB1L SEC24D TPM3P8 RPL7P11 HSD17B14
PAWRP1 DHRS7 PSMC2 JAG1 MT1G RPS6P25 PGF PPP6R3 RPL5P25 SMPDL3A TEAD2 SLC25A13 ZNF277 KMT5B NDUFA13 PHPT1 CDC42P6 P3H2 PRUNE1P1 KRT18P10 KRT8P15 ACSF2 HSP90AA6P AP1G1 CDH17
SLC38A4 UBE2HP1 PTGR1 EIF4A1P4 BAMBI MAT1A RPS26P13 EEF1A1P6 GSTP1 PTTG3P OLFM3 TACC1P1 GALNT5 GAPDHP47 TBC1D3JP NPC1L1 AKR1C1 PROZ CCL20 PI4K2B FTH1P2 SAA4 MLIP ERMN TMED5
COCH RAB37 RNF128 NKX6-2 SLC5A12 UBBP2 KATNBL1P6 HPR FRAS1 GSTA2 VDAC1P6 ENC1 ACTR3P2 TCAF1 CTTNBP2 LIN7A SIAE H2BC3 MEPE RASGRP3 EXOSC3 ARHGEF5 OR2I1 PLCD4 ABCC6
FRG1CP NME2P1 PROM1 OLFML3 IBSP HOOK3 HSPA8P1 HACD2 KRT8P14 FAM162B SIPA1L3 AGFG2 DUSP4 H2AC15 CTXND1 CTSE ARMC6 PDLIM5 KRT8P19 RPL32 GUSBP8 TMC7 XCL1 GSR FTH1P7
DAPK1 CYP51A1P1 EGFLAM CDH6 EEPD1 PCDHGB5 TUBB8 YWHAEP5 ZNRF1 TNS3 MYO1A TMEM37 H2BC4 KANK1 C1S SUMO2P1 BAG2 RPL29P7 IRGQ FBXL5 NOSTRIN KRT8P50 ADCYAP1 SPTLC3 AGMO
RPL7P12 KRABD1 BHMT2 DUSP1 GNPAT ST6GAL1 APOC1P1 DYNC1I1 KLHL5 ZIC4 GAS2L3 ZNRF3 PPEF2 TERB2 SI LRRC1 LPGAT1 EXOC3L4 G2E3 APOC1 AFG3L2P1 RPL31P35 KRT18P33 SLC25A5P8 PON1
H2BC9 CYP4F12 RFPL4B NDUFS8 RASSF9 KRT8P2 CYP26B1 NADK2 ACOX2 STX3 WIF1 HNRNPA1P2 KRT18P17 TM4SF4 TDO2 HNRNPA1P40 MCM7 SDR42E1 EGFR FOXA2 PTPN3 CHFR HIGD1AP2 FAT3 GBP1P1
MED19 LRP1 GPX3 TIMP4 SETP2 GUCY2C BLTP3B FRAT1 TRIB3 GBP7 H2BC5 ANGPT1 H2BC8 ZNF713 F12 ALDOB TLE1 GRIA2 RPL23AP15 GAPDHP60 CIDEB TLN2 SLC6A11 MMAB NME6
EPHB4 SEC16B ADORA2A HNRNPKP1 PGM3 EPAS1 INSR CFAP91 VSNL1 BCRP7 TMSB4Y GAB1 MDGA2 PDE8A HDAC6 RPL7P38 H1-5 RPSAP76 LGSN PALLD HNRNPA1P30 ANKRD19P RPSAP48 LSMEM2 PHEX
ZBTB20 SERP1 S1PR3 KATNBL1P2 PAG1 H3C7 AGBL3 WIPI1 FOXA1 UPK1B TPTE2P3 HNF4A SMG1P4 KRT18P36 SELENOM MMD ADCY10 GPX4 CXCL10 MBNL3 FAM89A CCT6P2 RAB3C MGAT4A HOXC10
CD302 RNF38 HNRNPA3P6 TSPAN10 CYP1A1 RPL9P25 CYP4F3 KRT18P56 SLC4A7 ZNF91 TRIM6 ITGA1 RPL12P33 TCAF1P1 NR1H4 NPM1P45 SERPING1 LAP3 SNX7 LDLR CLDN23 APOB PTPN22 SLC16A12 CRELD2
RPSAP55 UCP1 JAML KRT18P38 SPSB1 SLCO4C1 DMRTA1 BRAT1 ABHD17B COL2A1 WASHC4 SUV39H1 CALM2P3 HOOK1 RPS10P20 ZKSCAN7 EFL1P2 HAVCR1 GAPDHP61 FGFR3 WFS1 CTAGE16P TSPAN6 ZDHHC5 PRLR
PANK2 ARPC3P5 HES7 RPL7P9 SULT1C4 LRRC31 ABCB1 SEPTIN10P1 DOCK4 EYA4 TRIM5 MASP1 PKMP5 BCAP31P1 TSPYL3 SLC26A3 HSPA8P11 UCHL3 SERPINA1 DPH3P1 TSPAN7 DYNC1LI1 RPSAP9 RPL30P14 INAVA
ASGR1 RASD1 KRTAP19-5 HAUS6P1 ADGRL3 TCAIM ACOX1 SKIL INPP1 DKK1 EEF1A1P2 SLC6A4 WASF3 FGD4 MEP1A TNFAIP8 NHERF1 ATG101 CCR6 AHR ZNF444 KIF5C RPSAP53 CHCHD2P11 ACAT2
SLC17A9 H2AC12 RRAGD ARIH2 TRIM80P KRT18P24 LGALSL MITD1 CDC5L SMTN H2AC8 EEF1A1P11 H4C4 KRT18P44 PRTFDC1 PLCB1 RPSAP27 ERHP1 CXCL5 CYCSP6 SLAIN1 CEBPA KRT8P7 DUSP5 CXCL8
TMX2 DYNLL1P1 TMEM230 RAB11FIP4 MYO1B TIMD4 GLIS3 ELF3 MUC13 ULK4 EPB41L5 MORF4 OR56A3 FADS2 DAGLA GLDCP1 THBS4 COL26A1 IBTK NPM1P38 MAOB H2BC15 KRT8P33 H2BC7 NEURL3
PRKAA1 RNF4 H4C13 PANK3 DCAF8L2 AHCYP2 MAP2K4 TMEM14DP FTLP2 DDTL PSMD7P1 MTND2P20 GC CKS1BP6 SERPINC1 RBMXP1 CYCSP41 OSGIN1 KLF15 TUBB8B EEF1A1P16 DDX43 MPC2 UTP20 GAPDHP24
EEF1A1P33 GCHFR CTBP1 CPA2 PLPP5 H4C14 TENM2 MT1H FCGR2A EGFEM1P NCKAP5 PIR CAPN7 PDZK1P1 GABRR1 EIF4BP5 ADAMTS9 IFFO1 PQBP1 SEMA4G SMAD7 KDM2A RCAN1 GRHPR FN1
KRT8P3 RHOD PGAM1P10 RARB LOXL4 CREB5 ORM2 RPS4XP18 KIF13B LRP6 CERS4 DNAH14 PXMP4 SLC1A7 PPP1R3A EEF1A1P12 GPX1P2 BPNT1 SEPSECS SELENOP H2AC6 PCYT2 EEF1B2P3 VNN2 PKHD1
GPC3 MPZL3 POLR2D SGO1 KRT18P18 ZFAND6P1 NID1 CREB3L3 GYG1 UBBP1 SNX5 RGL1 SEC23B CRB3 KRT8P46 CCS FAM169A H4C11 LSM3P3 LAMB1 PATL1 CDH1 GLB1 PLTP EEF1A1P8
HNRNPCP9 ACSL4 SULT1C2 ZNHIT1 TWF1 PRELID3BP10 ITCH GABRA2 FIGNL2 HSPA8P9 NR0B2 PPARG RPSA GMNC ADCY9 ARHGEF26 CNKSR2 GLMP CHN2 COBLL1 HNF1A KDM6A KRT18P48 ALPK2 MTCO1P15
ABLIM1 MAL2 ENPP1 DDAH2 RPS3AP47 ZRANB1 PCNX4 BRF2 PHB1P7 DIP2B METTL1 GDI2P1 CYP51A1 NCAPGP1 C8B CCR1 COBL NRCAM H3C15 DUSP26 H1-4 DENND10P1 ACOT12 MRPL52 KRT18P47
SKA2P1 KCTD8 RPS12P23 KRT8P35 FTH1P21 LGR4 SYNE1 FBXW5 SLC16A9 MTCO3P22 DKK3 RRP15 BANP SUGCT BRI3 CMTM8 CYP2B6 ALB UGT2A2 SPRY2
